Organism: Homo sapiens
Source: KEA3, Cheng.KSIN library
Content: kinase-substrate interactions compiled by Cheng and colleagues

Substrates (43):
- AKT1 (AKT serine/threonine kinase 1)
- ASCC1 (activating signal cointegrator 1 complex subunit 1)
- CBL (Cbl proto-oncogene)
- CERK (ceramide kinase)
- CRY1 (cryptochrome circadian regulator 1)
- CSDC2 (cold shock domain containing C2)
- DDX25 (DEAD-box helicase 25)
- DNMT3A (DNA methyltransferase 3 alpha)
- DOK1 (docking protein 1)
- GNA12 (G protein subunit alpha 12)
- HADHB (hydroxyacyl-CoA dehydrogenase trifunctional multienzyme complex subunit beta)
- HDAC3 (histone deacetylase 3)
- HLCS (holocarboxylase synthetase)
- HSPB1 (heat shock protein family B (small) member 1)
- IRF3 (interferon regulatory factor 3)
- IRF5 (interferon regulatory factor 5)
- IRF7 (interferon regulatory factor 7)
- MAPK1 (mitogen-activated protein kinase 1)
- MDM2 (MDM2 proto-oncogene)
- MTA1 (metastasis associated 1)
- NEUROD1 (neuronal differentiation 1)
- OPTN (optineurin)
- PAXBP1 (PAX3 and PAX7 binding protein 1)
- PELI1 (pellino E3 ubiquitin protein ligase 1)
- PPP1R13L (protein phosphatase 1 regulatory subunit 13 like)
- PSPC1 (paraspeckle component 1)
- RCHY1 (ring finger and CHY zinc finger domain containing 1)
- RELA (RELA proto-oncogene, NF-kB subunit)
- RIPK3 (receptor interacting serine/threonine kinase 3)
- RPA2 (replication protein A2)
- RUVBL2 (RuvB like AAA ATPase 2)
- SMPX (small muscle protein X-linked)
- SQSTM1 (sequestosome 1)
- SRXN1 (sulfiredoxin 1)
- STING1 (stimulator of interferon response cGAMP interactor 1)
- STUB1 (STIP1 homology and U-box containing protein 1)
- SUMO4 (small ubiquitin like modifier 4)
- TMSB4XP8 (TMSB4X pseudogene 8)
- VHL (von Hippel-Lindau tumor suppressor)
- XPO1 (exportin 1)
- YWHAE (tyrosine 3-monooxygenase/tryptophan 5-monooxygenase activation protein epsilon)
- YWHAH (tyrosine 3-monooxygenase/tryptophan 5-monooxygenase activation protein eta)
- ZAP70 (zeta chain of T cell receptor associated protein kinase 70)

Kinase: TBK1 (TANK binding kinase 1)
